Organism: Caenorhabditis elegans
Source: Alliance of Genome Resources disease annotations
Evidence codes: IEA electronic annotation

Associated genes (1):
- tmd-2 (Tropomodulin): implicated via orthology, IEA based on Lmod3 (Mmu)

Disease: nemaline myopathy 10
A nemaline myopathy characterized by early-onset generalized muscle weakness and hypotonia with respiratory insufficiency and feeding difficulties that has material basis in homozygous or compound heterozygous mutation in the LMOD3 gene on chromosome 3p14.
Identifier: DOID:0110931
Synonyms: congenital myopathy 10; LMOD3-RELATED CONDITION; NEM10
Parent terms: is a autosomal recessive disease; is a nemaline myopathy
